SB-284851
Homo sapiens, Probes & Drugs

Targets (45):
- CSK (C-terminal Src kinase): inhibitor; biochemical pActivity 5.99
- EPHA4 (EPH receptor A4): inhibitor; biochemical pActivity 7.29
- MAPKAPK2 (MAPK activated protein kinase 2): inhibitor; biochemical pActivity 7.06
- BRD4 (bromodomain containing 4): biochemical pActivity 5.43
- BRDT (bromodomain testis associated): biochemical pActivity 4.75
- PRKAG1 (protein kinase AMP-activated non-catalytic subunit gamma 1): inhibitor; biochemical pActivity 7.36
- PRKAA1 (protein kinase AMP-activated catalytic subunit alpha 1): inhibitor; biochemical pActivity 7.19
- COQ8A (coenzyme Q8A): inhibitor; biochemical pActivity 6.77
- CSNK1E (casein kinase 1 epsilon): inhibitor; biochemical pActivity 5.67
- CLK1 (CDC like kinase 1): inhibitor; biochemical pActivity 7.18
- PKN3 (protein kinase N3): inhibitor; biochemical pActivity 7.01
- PTK2B (protein tyrosine kinase 2 beta): inhibitor; biochemical pActivity 7.51
- EPHB4 (EPH receptor B4): inhibitor; biochemical pActivity 7.63
- MAPK14 (mitogen-activated protein kinase 14): inhibitor; biochemical pActivity 7.27
- PIK3CD (phosphatidylinositol-4,5-bisphosphate 3-kinase catalytic subunit delta): inhibitor; biochemical pActivity 6.87
- ERCC2 (ERCC excision repair 2, TFIIH core complex helicase subunit): inhibitor; biochemical pActivity 7.71
- FYN (FYN proto-oncogene, Src family tyrosine kinase): inhibitor; biochemical pActivity 6.1
- FER (FER tyrosine kinase): inhibitor; biochemical pActivity 7.58
- BTK (Bruton tyrosine kinase): inhibitor; biochemical pActivity 7.13
- MCM5 (minichromosome maintenance complex component 5): inhibitor; biochemical pActivity 5.7
- TNK2 (tyrosine kinase non receptor 2): inhibitor; biochemical pActivity 7.57
- FLT3 (fms related receptor tyrosine kinase 3): inhibitor; biochemical pActivity 5.84
- RPS6KA6 (ribosomal protein S6 kinase A6): inhibitor; biochemical pActivity 6.37
- ABCD3 (ATP binding cassette subfamily D member 3): inhibitor; biochemical pActivity 5.84
- TNK1 (tyrosine kinase non receptor 1): inhibitor; biochemical pActivity 7.61
- CDK7 (cyclin dependent kinase 7): inhibitor; biochemical pActivity 7.63
- HCK (HCK proto-oncogene, Src family tyrosine kinase): inhibitor; biochemical pActivity 6.08
- SRC (SRC proto-oncogene, non-receptor tyrosine kinase): inhibitor; biochemical pActivity 6.11
- SYK (spleen associated tyrosine kinase): inhibitor; biochemical pActivity 5.69
- FLT4 (fms related receptor tyrosine kinase 4): inhibitor; biochemical pActivity 5.81
- CSNK1A1 (casein kinase 1 alpha 1): inhibitor; biochemical pActivity 5.7
- PRKDC (protein kinase, DNA-activated, catalytic subunit): inhibitor; biochemical pActivity 5.96
- BCR (BCR activator of RhoGEF and GTPase): inhibitor; biochemical pActivity 7.46
- ATR (ATR checkpoint kinase): inhibitor; biochemical pActivity 6.11
- MTOR (mechanistic target of rapamycin kinase): inhibitor; biochemical pActivity 6.17
- GSK3B (glycogen synthase kinase 3 beta): inhibitor; biochemical pActivity 7.35
- EPHA5 (EPH receptor A5): inhibitor; biochemical pActivity 7.34
- LCK (LCK proto-oncogene, Src family tyrosine kinase): inhibitor; biochemical pActivity 6.09
- MAPK8 (mitogen-activated protein kinase 8): inhibitor; biochemical pActivity 5.7
- EPHB2 (EPH receptor B2): inhibitor; biochemical pActivity 7.5
- GAK (cyclin G associated kinase): inhibitor; biochemical pActivity 7.51
- YES1 (YES proto-oncogene 1, Src family tyrosine kinase): inhibitor; biochemical pActivity 6.29
- LYN (LYN proto-oncogene, Src family tyrosine kinase): inhibitor; biochemical pActivity 5.9
- FRK (fyn related Src family tyrosine kinase): inhibitor; biochemical pActivity 6.04
- PTK6 (protein tyrosine kinase 6): inhibitor; biochemical pActivity 6.18
